FRA1
Homo sapiens, Harmonizome dataset MotifMap Predicted Transcription Factor Targets

FOS-like antigen 1. The Fos gene family consists of 4 members: FOS, FOSB, FOSL1, and FOSL2. These genes encode leucine zipper proteins that can dimerize with proteins of the JUN family, thereby forming the transcription factor complex AP-1. As such, the FOS proteins have been implicated as regulators of cell proliferation, differentiation, and transformation. Several transcript variants encoding different isoforms have been found for this gene. [provided by RefSeq, Jul 2014] (NCBI Entrez Gene Database, 8061)

Set type: transcription factor
Association: target gene-transcription factor associations predicted using known transcription factor binding site motifs
Measurement: association by computational motif search

Genes (355):
ABCD1, ABCE1, ACTG1, ADAMTS9-AS2, ADGRF4, ADGRG1, ADRA1B, AGBL4, AK5, AKAP10, ALDOA, ALG9, ANLN, ANXA1, ANXA5, AQP1, ARHGEF4, ARID1A, ARID3B, ARRDC4, ASXL1, ATL1, ATXN1, ATXN7, BACH1,
BAG2, BBOF1, BCL3, BEND6, BICDL1, BMP10, BRMS1, C11orf68, C17orf75, C1GALT1, C1QTNF1, C1S, CACNA2D3, CALCRL, CALD1, CALHM3, CAMTA1, CAPSL, CAST, CCDC120, CCDC122, CCDC198, CCDC26, CCDC70, CCKBR,
CD109, CD276, CD36, CDH17, CDK14, CDK15, CDON, CDV3, CEP128, CEP70, CFAP300, CHD9, CLCN4, CLVS1, CNTN1, COL7A1, CREB5, CSDE1, CSF3, CST6, CTXN2, CUTA, CXCR6, CYTOR, DDR1,
DELEC1, DENND4C, DEPDC5, DIO2-AS1, DIS3L2, DISP1, DLG3, DLGAP1-AS1, DRC5, DUSP14, DUSP9, DYNLRB1, DYRK1A, EFCAB5, EHD3, ELK3, EML3, ENO1-AS1, EPHB2, ESR1, FABP5, FAM180A, FCRLB, FGD4, FGFR2,
FLJ42351, FOXO3, FOXP1, FRAS1, FRMD6, FRMD6-AS2, FRY, FTL, FXR2, GADD45A, GAPDH, GDF5, GDNF-AS1, GJA1, GLI1, GNAI1, GNAQ, GNL2, GPC6, GPD2, GPNMB, GPR34, GRIA1, GRIK1, GSAP,
GSE1, HABP2, HARS2, HDAC9, HEBP1, HELZ, HEPACAM2, HK1, HLA-DPB1, HOXD11, HSCB, HSF2, HSPB8, HTR3B, HYCC1, IDS, IFRD1, IL10, IL19, IL7R, INO80C, IRF2BPL, ITGAX, ITM2B, KAZN,
KIAA1217, KIF5C, KLHL41, KREMEN1, KRT18, KRTAP27-1, LAMC1, LDLRAD4, LGALS3, LIMA1, LINC00347, LINC00470, LINC00536, LINC00575, LINC00609, LINC01630, LITAF, LMNA, LOC100505782, LOC100505918, LOC100506474, LOC100507557, LOC339593, LOC728730, MAB21L3,
MAFG-AS1, MAP2, MAP3K7CL, MAP7D1, MAPKBP1, MAPRE2, MAX, MBNL2, MGST3, MICAL2, MIR1224, MIR181A1HG, MIR1976, MIR2116, MIR23C, MIR30C2, MIR3123, MIR3162, MIR3661, MIR3926-1, MIR4261, MIR4664, MIR4678, MIR4785, MIR4801,
MIR5197, MIR605, MIR759, MIR9-2HG, MOXD2P, MST1R, MSX2, MYB, MYH14, N4BP2, NAALADL2, NDP, NICN1, NKX3-2, NOS3, NPS, NRP1, NSD2, NUP93, OR10J5, ORC5, OTUD7B, PAK3, PAPPA, PBDC1,
PERP, PEX14, PFN1, PHACTR1, PHEX-AS1, PHF23, PHLDB1, PIANP, PIK3CD, PIM1, PKIA, PLA2R1, PLCB4, PLCE1, PLCXD3, PLEKHH3, PLGRKT, PMCH, PMS1, PPM1K, PPP1R15A, PPP2R5A, PREB, PRKAR2A, PRKG1-AS1,
PRKG2, PRRG3, PRXL2A, PSMD11, PSMD12, PSMD4, QPCT, R3HDM2, RARB, RASGEF1B, RBM27, RBMS1, RBPJ, RBPMS, RGS2, RIMKLA, RIMS1, RNF111, RNF144B, RNF175, RNF182, RNF34, RORB, RPS6KC1, RTL9,
RUFY3, RUNX1, S1PR1, SAMD13, SBF2-AS1, SCN2A, SEMA3B, SEPSECS, SEPT5-GP1BB, SERPINB7, SERTAD4, SFXN3, SGPP2, SGSM2, SH3BGRL3, SH3RF1, SH3RF2, SHPRH, SLC12A1, SLC16A9, SLC1A3, SLC24A4, SLC4A2, SLC6A11, SLCO3A1,
SMAD3, SMIM21, SMTNL1, SNCG, SNORD112, SPATA24, SPNS2, SPRR2F, SRPX2, ST18, STAC2, STPG2-AS1, SULT1B1, SUPT20H, SYTL5, TAMALIN, TBK1, TENM4, TENT5A, TEX41, THADA, THAP2, TLL1, TMEM151A, TNFRSF8,
TNIK, TNRC6B, TOB1, TRA2A, TRAC, TRAF3, TREX1, TRIB1, TRIM44, TRIM58, TRIM8, TRMT6, TRPC6, TSPO2, TTF2, TTN, TUBA4B, TUBB6, TULP3, UBE2E3, UBXN11, USP37, USP49, UVRAG, VAMP5,
WDR26, XPC, ZC2HC1C, ZEB2, ZEB2-AS1
